Set: rev1
Species: Homo sapiens
Database: Harmonizome dataset GeneRIF Biological Term Annotations
Description: REV1, polymerase (DNA directed). This gene encodes a protein with similarity to the S. cerevisiae mutagenesis protein Rev1. The Rev1 proteins contain a BRCT domain, which is important in protein-protein interactions. A suggested role for the human Rev1-like protein is as a scaffold that recruits DNA polymerases involved in translesion synthesis (TLS) of damaged DNA. Two alternatively spliced transcript variants that encode different proteins have been found. [provided by RefSeq, Jul 2008] (NCBI Entrez Gene Database, 51455)
Set type: biological term
Association: gene-biological term associations from literature-supported statements describing functions of genes
Measurement: association by literature curation

Genes (9):
XRCC1, REV1, POLH, RAD18, MIR96, POLK, MAD2L2, POLDIP2, REV3L
